Organism: Homo sapiens
Source: miEAA, miRTarBase mature

microRNAs (10):
hsa-miR-329-3p, hsa-miR-3614-3p, hsa-miR-362-3p, hsa-miR-3941, hsa-miR-449c-3p, hsa-miR-466, hsa-miR-4672, hsa-miR-484, hsa-miR-603, hsa-miR-8485

microRNA set: GRIPAP1
